testicular disease
Homo sapiens, Rat Genome Database disease ontology annotations

Pathological processes of the TESTIS.

Identifier: DOID:2519
Synonyms: disorder of testis; testicular diseases; testicular disorder; testis disorder
Parent terms: is a gonadal disease; is a male reproductive system disease
Child terms with annotated genes: IGSF1 deficiency syndrome (2); leprosy (35); cryptorchidism (183); atrophy of testis (2); spermatic cord torsion (3); orchitis (12); Testis Reperfusion Injury (12); Testicular Neoplasms (220); Testicular Injury (6); ZIEGLER-HUANG SYNDROME (1)
Further genes annotated only to more specific terms: 466
Evidence codes: EXP inferred from experiment; ISO sequence orthology

Genes annotated directly (5):
- ATP7B (ATPase copper transporting beta): EXP from CTD PMID:38761876
- FASLG (Fas ligand): EXP from CTD PMID:19429229
- IGSF1 (immunoglobulin superfamily member 1): EXP from CTD PMID:23143598
- PPP3CA (protein phosphatase 3 catalytic subunit alpha): EXP from CTD PMID:17785681 | treatment, ISO PMID:17785681
- TSC22D3 (TSC22 domain family member 3): EXP from CTD PMID:22556341
